Curated Gene Ontology annotations of one organism
Evidence codes: ISS sequence or structural similarity

phosphoglycerate mutase activity (molecular function, GO:0004619)
- gpmI (2,3-bisphosphoglycerate-independent phosphoglycerate mutase): enables, ISS

Organism: Tomato big bud phytoplasma
